Organism: Homo sapiens
Source: Harmonizome dataset NURSA Protein-Protein Interactions
Set type: interacting protein
Association: protein-protein associations by co-occurrence of proteins in complexes recovered using IP-MS
Measurement: protein complex by immuno-precipitation followed by mass spectrometry

Genes (6):
- P4HB (prolyl 4-hydroxylase subunit beta)
- COLGALT1 (collagen beta(1-O)galactosyltransferase 1)
- CPSF4 (cleavage and polyadenylation specific factor 4)
- CPSF1 (cleavage and polyadenylation specific factor 1)
- CPSF3 (cleavage and polyadenylation specific factor 3)
- CSTF2T (cleavage stimulation factor subunit 2 tau variant)

Gene list: P4HA1
prolyl 4-hydroxylase, alpha polypeptide I. This gene encodes a component of prolyl 4-hydroxylase, a key enzyme in collagen synthesis composed of two identical alpha subunits and two beta subunits. The encoded protein is one of several different types of alpha subunits and provides the major part of the catalytic site of the active enzyme. In collagen and related proteins, prolyl 4-hydroxylase catalyzes the formation of 4-hydroxyproline that is essential to the proper three-dimensional folding of newly synthesized procollagen chains. Alternatively spliced transcript variants encoding different isoforms have been described. [provided by RefSeq, Jul 2008] (NCBI Entrez Gene Database, 5033)
Link: http://www.ncbi.nlm.nih.gov/gene/5033
